# NFX1 (nuclear transcription factor, X-box binding 1)

Organism: Homo sapiens
Source: ChEA3 tissue library, osteoblast
Content: genes co-expressed with the factor in samples of this tissue

Co-expressed genes (300):
DDHD1, ELK4, SBF2, EFCAB6, DENND2C, ZNF844, ZNF264, ZNF280D, PHC3, ZNF333, CYP46A1, ZBTB37, CCDC144BP, ZNF268, TBC1D32, ZNF621, TEX35, TDRD3, SHPRH, FER, ADGB, MYO9A, BMPR1A, KMT2C, LECT2,
N4BP2, SETX, AGO3, ZNF37A, MAP3K2, MDM4, SECISBP2, RBMS3, ARHGAP32, ZNF708, APPL1, ZYG11B, INPP5B, USP34, PRDM5, ZNF44, MBD5, ZNF568, ANGEL2, ZNF441, NRDE2, NOTCH2, TBC1D5, CDH11, ZNF148,
ZSCAN30, USF3, ZNF780A, ZNF252P, RALGAPA1, SPATA1, ARHGEF12, PCM1, CLEC4E, ALPK2, RP11-484L7.2, FMO5, NCOA2, THUMPD1, ICA1L, SLFN5, NBPF10, FBXO25, BRD10, CPLANE1, FOXP1, HECTD1, ZNF546, DDR2, RIMKLBP2,
NHLRC2, ZNF471, CHRM5, TTC34, KCTD18, RP11-646I6.3, CCDC180, DMXL1, SPG11, TENT2, ALMS1, ZNF780B, BAZ2B, RP11-1023L17.1, GTF2IP7, XRN1, VPS13B, ZNF638, AL138479.3, SMG1, SPIN1, PURA, LRCH3, ATL3, IRAK1BP1,
PALS2, CFAP97, ASH1L, ERCC6L2, HOOK3, SERAC1, INO80D, NBPF1, ZNF652, HIPK3, FBXL4, SCAI, BLTP1, ZNF611, ZDHHC15, TIGD1, ZNF808, ANKRD36, SUCLG2P4, ZBP1, FCRL5, SNX30, UBR5, FGF14, RPS4XP5,
ZNF33A, FAM120C, DELEC1, DNAH10, SERPINA10, TRAPPC3L, ANKRD36B, PEX1, SPPL2A, RAB11FIP1P1, EPC1, TAOK1, GXYLT2, ATG2B, SANBR, ZNF470, TPCN2, TMX4, BICC1, TAS2R4, DOP1A, ABRAXAS1, TRAPPC8, TNKS, LRIG2,
B4GALNT2, ARHGAP12, SFT2D2, TULP4, FBXL20, GPC6, OPRM1, TECRL, GCSAML, SYNE1, TASOR, BMS1P2, ZNF623, ABO, NPIPB4, BRWD1, ARIH1, ZNF562, ZNF426, STAG1, NUDT3, KIF27, RASGEF1B, CAMK2D, TMC2,
ZNF791, ATMIN, ZNF717, PTPRG, FYB2, OTUD7B, MED13, ASB4, UBE2D4, DST, ZNF527, MON2, EBF1, ARHGAP15, CYSLTR2, SOS2, SNX13, ZBTB20, MS4A6A, VPS13D, MBNL1, ANKRD18EP, SLC35A3, PEAK1, THADA,
SP3, UBN2, BCLAF3, USP24, ANKRD20A19P, HYDIN, ZNF529, TPR, ZNF571, GCNT1, MALT1, TRIM33, BMS1P1, IFT88, MAF, ZNF660, ZNF548, ATM, PAN3, FGFR2, KANSL1L, APC, ZMYM4, ZNF37BP, GGNBP1,
CAPS2, ZNF573, RP11-792A8.3, ACAP2, TTC3, SOCS6, TRPM7, N4BP2L2, ESR1, KMT2E, PUS7L, MKLN1, CYP20A1, FBXO24, CHMP1B2P, PDE5A, WFDC11, CCDC171, KCNIP4, KLF8, RP11-749H20.3, RGSL1, ULK2, SLC16A7, GPR83,
CFL1P1, ZFYVE9, BRAF, DENND4C, UBE4A, ATAD2B, LRBA, FAM227A, ANKRD26, ZBED6, POU5F2, NAIP, CFAP69, PTPRC, KIAA0825, CEP85L, CHP2, FAM106A, PCDHGA6, ZC3H11A, UBE2Q2P2, SCART1, AC092881.1, PHF20L1, AHNAK,
LSAMP, FAT4, TTC39B, AGO1, ANKRD12, NR3C1, RORC, GDAP2, RP11-453N18.1, CPN2, SZT2, ZBTB8A, DCDC2B, RAP2A, ERVW-1, STXBP5, GLIPR1L1, VNN3P, JMY, USP45, WDR35, RP11-99A14.1, FBXO15, S100PBP, SIAH1
